Organism: Homo sapiens
Source: Harmonizome dataset DisGeNET Gene-Disease Associations
Set type: disease
Association: gene-disease associations curated from genetic association studies
Measurement: genetic association by data aggregation from genome-wide association and other genetic association studies

Genes (10):
BAD, LCT, SLC2A1, PURA, LRP2, MCF2L, LEP, OMG, STOM, SLC2A2

Gene list: Glut1 Deficiency Syndrome
Link: https://www.disgenet.org/browser/0/1/0/C1847501
